Organism: Homo sapiens
Source: ChEA3 tissue library, colon
Content: genes co-expressed with the factor in samples of this tissue

Co-expressed genes (300):
AFG2A, PHIP, RIF1, RNF169, ZNF460, PCM1, UBR1, ESCO1, LRBA, ATRX, ATR, ZRANB3, TRPM7, PTPN4, RAPGEF6, WRN, CEP192, CEP295, BDP1, ZNF292, MPHOSPH9, USP45, TTC21B, CEP152, MGA,
CEP97, RBM15, CLASP2, ATAD5, ZZZ3, GAPVD1, ASCC3, CENPC, BRIP1, MYO9A, FANCM, TRIM33, RO60, ZNF148, TNKS, ALMS1, ZGRF1, SCLT1, ERCC6, ERCC6L2, BRWD1, USP37, CEP128, AQR, CCDC66,
REST, ZNF121, RUFY2, ZNF124, ZFYVE16, ZNF644, ZBED6, FOCAD, PHF3, GPATCH2, ATAD2B, THADA, FER, ARID2, ZCCHC4, MIS18BP1, ZNF407, AHI1, ZNF800, THAP5, TUT4, CPLANE1, ZMYM1, B3GALNT2, ZC3H14,
SMARCAD1, CEP57L1, CEP290, VPS13B, CWF19L2, HSPA4L, MDN1, ZNF484, PBRM1, ARAP2, NBAS, SHPRH, UBR3, SCAI, CAND1, ZNF780B, SLF2, ZBTB35, HELLS, USP34, FNIP1, MAN1A2, ANKRD26, TRNT1, TSGA10,
MSH3, ZNF680, KLHL28, ZFX, MKLN1, RLIM, VPS13A, UBR5, ZNF714, KNL1, FAM133B, CCSER1, SLF1, PCNX2, UGGT2, SCAPER, BTAF1, RALGAPA1, ZNF721, NAA25, TBC1D32, SMAD2, POLQ, NHLRC2, G2E3,
MCM9, PMS1, GPATCH2L, POFUT3, CHD1, WDR41, BRCA2, GTPBP10, NEK1, SP3, INVS, UBA6, NKAPD1, VWA8, PIAS2, FAM185A, MLH3, SPICE1, CEP78, SP4, NEMF, PCNX4, ZNF510, STK3, TPR,
SMG1P1, PTCD3, RANBP2, SMG1P3, FZD3, RICTOR, HBS1L, FBXL4, PHF14, SAMD8, CCDC18, ANKRD36B, DHX36, ETF1P2, GPR22, SLC60A2, ULK4, MMS22L, KIAA1958, TVP23C, MTF2, NUFIP2, LCORL, ZNF776, BAZ2B,
WAPL, TTC3, ZNF286A, ADAM22, CEP76, MRE11, STXBP4, POLR3A, BRAF, MTR, RLF, BARD1, CEP350, HECTD1, CSPP1, GDAP2, DDX6, BIRC6, STRN3, SENP6, ICE2, FANCD2, SREK1, SRFBP1, ACACA,
CNOT2, FAF1, WDR36, KRR1, SCAF8, COA1, KDM5A, PPP1R9A, ZNF616, PCNX1, CDKAL1, GSTCD, ZNF252P, NUP155, ZNF678, UBE2W, NF1, CLOCK, LIN54, EDRF1, POLK, INTS2, KNTC1, CHD6, CENPE,
ZNF236, TMEM33, HEATR1, ARHGAP5, FANCB, ANKRD36C, VCPIP1, MAP3K4, FAT1, ZNF708, MYCBP2, RTKN2, DLEU1, NAA35, ZBTB41, VPS8, RTTN, SLC4A7, AC002543.2, ARIH1, NAA30, KIAA1586, ARHGAP12, PLEKHA8, ZNF654,
RPS6KB1, TMEM161B, CDK13, PMS2, ASPM, PAPOLG, TAF4B, CCNT1, DCAF16, PATJ, SBNO1, ESCO2, WASHC4, ZNF587B, GULP1, SNX13, RPS6KC1, TRIM23, SLX4IP, CCP110, CEP120, VTI1A, ANGEL2, MINDY2, ZNF782,
FBXO22, ZNF519, PEX1, DNA2, CDC73, ZYG11B, TRIM59, RSRC1, ZNF431, MED13, ATM, KIF20B, RPGRIP1L, PLLP, ZNF594, MRPS30, SLC9A7, DIS3, PPIP5K2, DCAF10, LMBR1, INTS6, CCDC171, VPS50, FIRRM

Transcription factor: ZNF451 (zinc finger protein 451)
